Organism: Homo sapiens
Source: ChEA3 tissue library, pancreas
Content: genes co-expressed with the factor in samples of this tissue

Co-expressed genes (300):
SSC4D, PRDM16, SBK1, ADAMTS7, MEX3A, COL4A5, PRR5-ARHGAP8, TCF3, SCUBE3, PBX2, NLGN2, ARID3B, TYRO3, TTYH1, ARHGEF19, CTXN1, FBLN1, IGF2, IGDCC3, RNF44, KDM2B, C20orf96, CLDN6, LRRN1, HMGA2,
TGIF2, IGLON5, NINL, MFAP2, IFT140, NXN, CDH3, RCN1P2, PLEKHG4B, FZD2, MOXD1, ARID3A, PARD6G, SLC22A31, PURG, ZNF532, PCDHB2, CNTNAP2, RP11-350D17.3, GPC2, CADM4, CUX2, SMIM10L2B, VANGL2, CCDC60,
NLGN4X, ISYNA1, CENPVL1, RP11-141O19.1, CDK16, FGD1, EPHB4, PLPPR3, SOX9, TUBB4A, FIGNL2, NXPH2, PLCXD1, ADAMTS16, CTB-50L17.10, RP11-344E13.1, GAL3ST3, ASAP3, TFDP2, MFGE8, CBX2, RAB34, ZMYM3, ART5, TMEM178A,
GATA4, EMID1, EFEMP2, HOMER3, GAREM2, DYRK1B, QPRT, COL18A1, SMO, LRRC4B, LRRN2, LINGO1, IGF2BP2, C2CD4C, LLGL1, C19orf84, MARCKSL1, DBN1, PLCD1, NRXN3, DPYSL5, ZNF738, NHLRC4, CPXM1, ZNF768,
KDM5B, PLCG1, AC104131.1, LAYN, HIC2, SPINDOC, E2F5, SOX11, SEMA6C, EBF4, SPMIP5, TSPAN18, PALM, RRP7BP, CCDC136, MTND4P12, PRKX, B4GALNT4, RTN4R, CCNJL, RCOR2, KDM4B, ASXL1, SOX12, SEMA3F,
NT5DC2, LIMK1, ADGRB2, REC8, FGFRL1, CTD-2021A8.2, ANOS1, FOXA1, TTYH3, FTH1P15, FAM171A2, COL4A6, PCBP4, BCL7A, PABPN1, SFRP5, GUCA1A, TMEM200B, ZNF764, MESTP1, NYNRIN, HEPH, UBQLN4, ZNF703, MDK,
PCDHGB4, PTMS, FAM131B, TEAD2, FZD7, FRMD4A, WNK2, NASP, CEP131, KDM6A, CENPVL3, P3H1, GALNT16, VWCE, ZNF385A, METRNL, RP4-669L17.8, ZNF444, LYPD6, LINC00265-2P, TCF7L2, CCN2, MID1, ATP12A, CCND1,
NME4, IGF2BP1, HNRNPA0, IER5L, NRG3, NKX6-2, GOLGA2P10, SLC16A2, EHMT1, EFNA4, LAMA1, PHOX2A, WDR86, BRSK1, CTBP2, PI4KAP2, DPY19L3, NFE2L3, DDAH2, EFS, ST3GAL2, HES4, TEAD3, ENO3, RP11-810H18.1,
TTLL4, CD276, TGIF1, TMEM120B, SLC22A23, TUBB2B, CRIPTOP7, ERF, RP11-174O3.1, IGDCC4, DACT2, NAP1L1P1, SELENON, CTPS2, ZNF219, SEMA4C, GABRA2, DOC2GP, LZTS2, SINHCAF, TMEFF1, MAN2B1, FSTL1, RASSF9, TBKBP1,
NATD1, MN1, AUTS2, STAG3L1, AP2A2, NCKAP5L, STOML3, MVB12B, FRAS1, ILF3, CNN2, MMP15, RNFT1P3, SERPINF1, RCC2, BASP1, PRKCSH, TET3, LHFPL1, NDST1, RHOU, MYCN, FZD9, CIB2, AJUBA,
PTPRS, CRACD, CCDC120, PLD2, LYPD6B, MARK4, ZNF609, MAZ, RBBP8NL, ARHGEF10, GOLGA2P7, CCN1, NES, THBS3, IGSF3, KDM6B, NR2F6, RNF208, WWC2, GPC6, GNG5, ITSN1, ROR2, CARM1, ZNF423,
TBX10, SLC19A3, WFIKKN1, CNOT3, DOT1L, ABCD4, ELFN1, RIMS4, MPST, BCAM, ISX, HSPG2, CPZ, FBXL12, MIER2, LRRC7, SEMA6B, NACC1, KHSRP, COL26A1, FGFR2, RFX5, GATA5, LAMB1, GFRA3

Transcription factor: TCF7L1 (transcription factor 7 like 1)
